Organism: Homo sapiens
Source: DGIdb

Targets (11):
- AR (androgen receptor): DTC
- BAX (BCL2 associated X, apoptosis regulator): NCI
- BCL2 (BCL2 apoptosis regulator): NCI
- BLM (BLM RecQ like helicase): DTC
- HEXB (hexosaminidase subunit beta): NCI
- KAT2A (lysine acetyltransferase 2A): DTC
- KLK3 (kallikrein related peptidase 3): NCI
- POLK (DNA polymerase kappa): DTC
- TDP1 (tyrosyl-DNA phosphodiesterase 1): DTC
- USP1 (ubiquitin specific peptidase 1): DTC
- VDR (vitamin D receptor): DTC

Compound: ESTRAMUSTINE
